Organism: Rattus norvegicus
Source: Gene Ontology annotations
Aspect: biological process
Evidence codes: IEA electronic annotation; ISO sequence orthology

Genes annotated directly (4):
- Mtpap (mitochondrial poly(A) polymerase): involved in, IEA; ISO
- Lrpprc (leucine-rich pentatricopeptide repeat containing): involved in, ISO
- Pnpt1 (polyribonucleotide nucleotidyltransferase 1): involved in, IEA; ISO
- Slirp (SRA stem-loop interacting RNA binding protein): involved in, ISO

GO term: mitochondrial mRNA polyadenylation
The enzymatic addition of a sequence of 40-60 adenylyl residues at the 3' end of a eukaryotic mitochondrial mRNA primary transcript. Mitochondria contain both stabilizing and destabilizing poly(A) tails.
Identifier: GO:0097222
Parent terms: is a mitochondrial RNA processing
